allantoin degradation to ureidoglycolate I (urea producing)
Saccharomyces cerevisiae, YeastCyc, ConsensusPathDB

Genes (2):
DAL1, DAL2
